insulin resistance; polycystic ovary syndrome
Homo sapiens, Harmonizome dataset GAD Gene-Disease Associations

disease cluster belonging to disease group metabolic (Genetic Association Database)

Set type: disease
Association: gene-disease associations curated from genetic association studies
Measurement: genetic association by data aggregation from genome-wide association and other genetic association studies

Genes (16):
FEM1C, RETN, PPARG, HSPA1A, HSP90AA1, SHBG, SGTA, FEM1B, FEM1A, CAPN10, INS, VDR, CYP19A1, PON1, ADIPOQ, IGF2
